increased rate of interpolar microtubule polymerization inside the mitotic nuclear membrane bridge
Schizosaccharomyces pombe, PomBase single-locus phenotype annotations

A microtubule cytoskeleton organization phenotype observed during mitotic anaphase B in which interpolar microtubule polymerization occurs at a higher rate, or speed, than normal for microtubules with their plus ends inside the nuclear membrane bridge formed during mitotic anaphase B.

Identifier: FYPO:0007974
Parent terms: is a increased rate of interpolar microtubule polymerization during mitotic anaphase B

Genes whose perturbation gives this phenotype (3):
- ase1 (antiparallel microtubule cross-linking factor Ase1): ase1delta (deletion, microscopy) PMID:35293864
- les1 (nuclear bridge Ish domain protein Les1): les1delta (deletion, microscopy) PMID:35293864
- nem1 (Nem1-Spo7 phosphatase complex catalytic subunit Nem1): nem1delta (deletion, microscopy) PMID:35293864
